Organism: Homo sapiens
Source: miEAA, GO Annotations mature

microRNAs (4):
- hsa-miR-34a-5p
- hsa-miR-92b-3p
- hsa-miR-146a-5p
- hsa-miR-138-5p

microRNA set: negative regulation of intracellular signal transduction (GO:1902532)
